ELOPIPRAZOLE
Homo sapiens, Probes & Drugs

Targets (8):
- ADRA1A (adrenoceptor alpha 1A): biochemical pActivity 6.66
- ADRA1B (adrenoceptor alpha 1B): biochemical pActivity 6.66
- ADRA1D (adrenoceptor alpha 1D): biochemical pActivity 6.66
- DRD2 (dopamine receptor D2): modulator; biochemical pActivity 9.38
- HTR1A (5-hydroxytryptamine receptor 1A): modulator; biochemical pActivity 8.82
- HTR2A (5-hydroxytryptamine receptor 2A): biochemical pActivity 6.92
- HTR2B (5-hydroxytryptamine receptor 2B): biochemical pActivity 6.92
- HTR2C (5-hydroxytryptamine receptor 2C): biochemical pActivity 6.92
